Disease: perinatal necrotizing enterocolitis
Species: Rattus norvegicus
Database: Alliance of Genome Resources disease annotations
Description: ENTEROCOLITIS with extensive ulceration (ULCER) and NECROSIS. It is observed primarily in LOW BIRTH WEIGHT INFANT.
Identifier: DOID:8677
Synonyms: NEC; necrotizing enterocolitis; necrotizing enterocolitis in fetus or newborn; perinatal necrotising enterocolitis; pseudomembranous enterocolitis in newborn
Parent terms: is a Enterocolitis
Evidence codes: IDA direct assay; IEA electronic annotation; IEP expression pattern

Associated genes (28):
- Tlr5 (toll-like receptor 5): marker, IEP PMID:19608731
- Tlr1 (toll-like receptor 1): marker, IEP PMID:19608731
- Tlr3 (toll-like receptor 3): marker, IEP PMID:19608731
- Il6 (interleukin 6): marker, IEP PMID:20501441
- Becn1 (beclin 1): marker via orthology, IEA based on BECN1 (Hsa)
- Il10 (interleukin 10): implicated, IDA PMID:23783008
- Plaur (plasminogen activator, urokinase receptor): marker via orthology, IEA based on PLAUR (Hsa)
- Cd40 (CD40 molecule): marker, IEP PMID:21240009
- Muc2 (mucin 2, oligomeric mucus/gel-forming): marker, IEP PMID:20501441
- Tlr2 (toll-like receptor 2): marker, IEP PMID:19608731
- Ptafr (platelet-activating factor receptor): implicated, IDA PMID:17515866
- Cd40lg (CD40 ligand): marker, IEP PMID:21240009
- Tnf (tumor necrosis factor): implicated, IDA PMID:16269520 | marker, IEP PMID:19824106; IEP PMID:20501441 | marker via orthology, IEA based on TNF (Hsa)
- Bnip3 (BCL2 interacting protein 3): marker via orthology, IEA based on BNIP3 (Hsa)
- Tlr9 (toll-like receptor 9): marker, IEP PMID:19608731
- Ikbkg (inhibitor of nuclear factor kappa B kinase regulatory subunit gamma): implicated, IDA PMID:17426653
- Map3k5 (mitogen-activated protein kinase kinase kinase 5): marker via orthology, IEA based on MAP3K5 (Hsa)
- Il10rb (interleukin 10 receptor subunit beta): marker, IEP PMID:21240009
- Tlr6 (toll-like receptor 6): marker, IEP PMID:19608731
- Tlr7 (toll-like receptor 7): marker, IEP PMID:19608731
- Egf (epidermal growth factor): implicated, IDA PMID:18607263; IDA PMID:19390485
- Il18 (interleukin 18): marker, IEP PMID:12032269; IEP PMID:12529262; IEP PMID:21240009
- Tjp1 (tight junction protein 1): marker, IEP PMID:19390485
- Cd14 (CD14 molecule): implicated, IDA PMID:19824106 | marker via orthology, IEA based on CD14 (Hsa)
- Hbegf (heparin-binding EGF-like growth factor): implicated via orthology, IEA based on HBEGF (Hsa)
- Il1b (interleukin 1 beta): implicated, IDA PMID:23158403
- Parp1 (poly (ADP-ribose) polymerase 1): marker via orthology, IEA based on PARP1 (Hsa) | marker, IEP PMID:21399558
- Tlr4 (toll-like receptor 4): marker, IEP PMID:19608731; IEP PMID:21240009
